# meiotic sister chromatid cohesion

Organism: Schizosaccharomyces pombe
Source: Gene Ontology annotations
Aspect: biological process
Evidence codes: IBA biological aspect of ancestor; IDA direct assay; IMP mutant phenotype

The cell cycle process in which sister chromatids of a replicated chromosome are joined along the entire length of the chromosome during meiosis.

Genes annotated directly (5):
- par1 (serine/threonine protein phosphatase PP2A regulatory subunit B-56 Par1): involved in, IBA
- eso1 (mitotic cohesin N-acetyltransferase/DNA polymerase eta Eso1 fusion protein): involved in, IMP (happens during meiotic S phase) PMID:21979813
- par2 (serine/threonine protein phosphatase PP2A regulatory subunit B-56 Par2): involved in, IBA
- rec11 (meiotic cohesin complex STAG protein Rec11): involved in, IDA PMID:12750522
- sgo2 (shugoshin Sgo2): involved in, IBA

Further genes annotated to more specific terms (13):
- bub1 (protein kinase Bub1)
- hta1 (histone H2A alpha)
- hta2 (histone H2A beta)
- moa1 (meikin)
- mph1 (dual-specificity protein kinase Mph1)
- paa1 (serine/threonine protein phosphatase PP2A scaffold subunit Paa1)
- plo1 (Polo kinase Plo1)
- ppa2 (serine/threonine protein phosphatase PP2A catalytic subunit Ppa2)
- psc3 (mitotic cohesin complex non-SMC subunit Psc3)
- rec8 (meiotic cohesin complex kleisin subunit Rec8)
- sgo1 (shugoshin Sgo1)
- spc7 (outer kinetochore KNL network protein, KNL-1 family member, blinkin, Spc7)
- swi6 (heterochromatin (HP1) family chromodomain protein Swi6)

Identifier: GO:0051177
Parent terms: is a sister chromatid cohesion
Child terms with annotated genes: meiosis I sister chromatid cohesion (2); maintenance of meiotic sister chromatid cohesion (14); meiotic sister chromatid cohesion, centromeric (15)
